Organism: Homo sapiens
Source: Harmonizome dataset TISSUES Text-mining Tissue Protein Expression Evidence Scores
Set type: tissue
Association: protein-tissue associations from automated text-mining of biomedical literature
Measurement: association by text-mining

Genes (320):
ADSL, LYZ, SPG7, SOD2, PGLYRP1, TGM1, SERPINB1, PSPC1, MFF, CAT, LITAF, ESCO2, HSPA4, SOD3, DSCAM, ACP3, ANK1, REL, LGALS4, GSTA3, GSTA4, GSTA2, GSTA1, CTSL, GPX1,
WFDC5, MRS2, TXN, CLEC3A, GPR108, TTC3, CLEC2B, CLEC10A, GPX5, GPX4, TM9SF2, CALR, TYR, TM9SF4, DECR1, PRODH, IFRD1, SERAC1, IRAK4, GDAP1L1, TM9SF1, OCIAD1, HPGDS, TDP2, CST4,
AIF1, HSP90AA1, PAPLN, MPHOSPH6, MPEG1, TSPO, PDCD2, RAC2, LRRFIP2, FAM168A, CSTB, YME1L1, CTSC, GPR107, CTSB, FTH1, DDC, TXN2, TMBIM6, DNAJC7, H4C4, H4C6, H4C12, H4C11, H4C9,
H4C8, H4C1, H4C2, H4C3, H4C15, H4C5, H4C14, H4C16, PLBD2, H4C13, CPNE1, FTL, FCN3, GSR, ITGB8, AP2S1, VIPAS39, ECSIT, ITGB6, FCN2, CRIP1, TPI1, ITGB7, RAX2, IRAK1BP1,
MYD88, DNAJC5, HSPA8, POLN, PTS, WFDC12, TRAF7, C3, PSENEN, CHID1, XYLB, HSPA9, HINT2, PLA2G10, ACHE, TPT1, MIR10A, PRDX6, EEF1A1P6, AFF3, LSM4, ITGB4, RPS7, PRDX5, MIR100,
ABCG2, MGAM, H2AC7, H2AC14, PFN4, H2AC12, H2AJ, MACROH2A2, H2AC17, H2AB1, H2AZ2, H2AB2, H2AC11, TSPAN3, H2AC8, H2AC4, SMC5, CALM3, CALM2, CALM1, LMTK2, ANXA5, ADAMTS18, YWHAE, EEF1A1,
SNRPA, MACROH2A1, JAK2, HSBP1, PGLYRP4, KPNA3, CRB2, KLK4, PFN2, MIF, TP53, KMT2A, PFN1, LBP, SNRPD2, ADA2, PLB1, MXD3, EEF2, RPL10, ATP5PO, PLA2G2A, DAD1, RAC3, PPP1R14A,
TNF, LDLR, FARP1, RAC1, MPO, TUBA4A, PLA2G1B, VPS33B, ENDOU, RACK1, BPI, FOXP4, MMP19, LAP3, ILF2, HYLS1, MME, A2M, MIR31, GPS2, TAX1BP1, CTSS, NDUFAB1, ADAMTS20, PPIB,
EBF1, RPS8, EXOSC8, SLC11A1, NPS, ACP2, RPN1, ALPP, RPS9, ZYX, CST2, CASP3, ENO3, RRM2, KPNA1, GSTM2, ITGB2, PLLP, BRD1, MAPK8, SRC, UBP1, IGFBP7, RPS18P12, CTRL,
MGST3, RPS18, IL17A, TOX, MNT, MRC1, YWHAB, IPO7, YWHAZ, IFI44, GABARAP, PGLYRP2, DDX21, SPARC, DLD, GUSB, KLK11, DHX9, ABRA, P4HB, CRIM1, PSAP, PIKFYVE, POMC, HSPD1,
NOTCH1, VWF, CRH, RREB1, KAT5, PTPRD, CABP1, PTPN12, ANGPTL7, SPEN, MMP10, PAM16, GAPDH, H2AC20, H2AC19, H2AC18, PKLR, ASAP1, INS, USP1, PRDX4, GDAP1, PGLYRP3, CAVIN2, FN1,
DNAJB1, RBM15, JUN, GPX2, ALPG, ALPL, THBS3, ZFR, ITGB3, NINJ1, RGN, EBF2, AGO2, PLCH2, KLF11, LYST, HADH, PIWIL1, DFFA, TUBB, MANF, GPR148, PKM, GLB1, PCNA,
IL1A, TSC2, CKLF, RPL5, GPANK1, LAMA4, PFKM, DPT, SNRPD1, TLE5, GFER, OGFR, EIF6, PTPN11, TSPAN1, HSPA5, CD180, FABP9, MDM2, CDC27

Gene list: hemocyte
A blood cell especially of an invertebrate animal. (BRENDA Tissue and Enzyme Source Ontology, BTO_0000571)
